Organism: Homo sapiens
Source: Gene Ontology annotations
Aspect: biological process
Evidence codes: IDA direct assay

Shown not to apply (1):
- CD274 (CD274 molecule): involved in, IDA PMID:24187568

GO term: regulation of activated CD4-positive, alpha-beta T cell apoptotic process
Any process that modulates the frequency, rate or extent of activated CD4-positive, alpha-beta T cell apoptotic process.
Identifier: GO:1905399
Synonyms: regulation of activated CD4-positive, alpha-beta T lymphocyte apoptotic process; regulation of activated CD4-positive, alpha-beta T-cell apoptotic process; regulation of activated CD4-positive, alpha-beta T-lymphocyte apoptotic process
Parent terms: is a regulation of T cell apoptotic process
Regulates: regulates activated CD4-positive, alpha-beta T cell apoptotic process
